Phenotype: decreased length of whole organism
Species: Xenopus tropicalis
Database: Xenbase phenotype annotations
Description: Decreased length or shortening of the whole organism.
Identifier: XPO:0103580
Synonyms: short whole organism

Genes whose perturbation gives this phenotype (1):
- ywhae (tyrosine 3-monooxygenase/tryptophan 5-monooxygenase activation protein epsilon): morpholino injection PMID:17112317
